# X-linked spondyloepimetaphyseal dysplasia

Organism: Homo sapiens
Source: Rat Genome Database disease ontology annotations
Evidence codes: EXP inferred from experiment; IAGP association of genotype and phenotype

A spondyloepimetaphyseal dysplasia that has material basis in hemizygous mutation in BGN on chromosome Xq28.

Genes annotated directly (1):
- BGN (biglycan): EXP from CTD; IAGP from ClinVar; IAGP from OMIM; 1 more

Further genes annotated to more specific terms (1):
AIFM1

Identifier: DOID:0112150
Synonyms: SEMDX; SEMD, X-Linked
Parent terms: is a X-linked recessive disease; is a spondyloepimetaphyseal dysplasia
Child terms with annotated genes: X-linked Spondyloepimetaphyseal Dysplasia with Hypomyelinating Leukodystrophy (1)
